Camurati-Engelmann disease
Mus musculus, Rat Genome Database disease ontology annotations

An osteosclerosis characterized by the cortical thickening of the diaphyses of the long bones.

Identifier: DOID:4997
Synonyms: CAEND; Camurati-Engelmann syndrome; CED; diaphyseal dysplasia; diaphyseal hyperostosis; Engelman's disease
Parent terms: is a monogenic disease; is a osteochondrodysplasia; is a osteosclerosis
Child terms with annotated genes: Camurati-Engelmann disease 1 (1); Camurati-Engelmann disease 2 (1); Progressive Diaphyseal Dysplasia 1 (1)
Evidence codes: IAGP association of genotype and phenotype; ISO sequence orthology

Genes annotated directly (3):
- Col9a3 (collagen, type IX, alpha 3): ISO from ClinVar PMID:28492532
- Mitf (melanogenesis associated transcription factor): IAGP from MouseDO
- Tgfb1 (transforming growth factor, beta 1): ISO from CTD; ISO from ClinVar PMID:10973241

Further genes annotated to more specific terms (1):
Tgfb2
